PATZ1 (POZ/BTB and AT hook containing zinc finger 1)
Homo sapiens, ChEA3 tissue library, circulatory

Content: genes co-expressed with the factor in samples of this tissue

Co-expressed genes (300):
REPIN1, ZNF512B, GIT1, ZNF282, PRKD2, IP6K1, TCF3, VARS2, ZNF205, COL18A1, DGKZ, CARD10, STRN4, TRIM47, SIPA1, DEAF1, GRK2, BAG6, PRKAR1B, PIAS4, BCAR1, SLC45A3, HSF1, ATXN7L3, THEM6,
CPSF1, EDC4, AGAP3, XAB2, TSC2, RPH3AL, TRAF7, NINL, RNF31, RGL2, ETNK2, EGFL7, INPP5E, SLC12A9, EPHA2, ZNF768, MAP3K11, NOTCH1, PLCG1, RANBP10, ESAM, FAM43A, FBXL19, TMEM39B, TAF6L,
MOV10, AC009336.19, CCNJL, FOXK2, EML3, LYL1, MVB12B, TLE2, ZCCHC3, LRSAM1, SHROOM2, HOXA4, ANKRD13B, ZNF276, PRXL2B, RASIP1, CDH24, CCDC88C, TBKBP1, ZNF496, MAP4K2, ZNF316, UBQLN4, PKN3, PTBP1,
MEN1, CNOT3, CYTH2, RNF166, INPP5K, HOXA1, ERF, PWWP2B, LIMD2, E2F4, HOXD3, SYMPK, SMG5, SCRIB, ZC3H4, SETD1A, XRCC1, HOXA6, HOXD4, MTA1, FRAT1, ZNF74, SSBP4, EPHB2, ZC3H3,
ULK3, INTS5, TRIM28, FCSK, SF3A2, ZNF653, CIZ1, ZNF598, TXNRD2, PYGO2, TOP3B, FIZ1, ATXN2L, CRAMP1, GFER, CNP, DCHS1, AC255361.1, GALE, TRIM68, NUDT14, KCTD2, ORAI1, HOXA7, PLD2,
DAB2IP, CLCN7, ARMC5, DHX30, GATA2, INTS15, DNAAF5, ZNF358, CASKIN2, GMEB2, MDFI, TAOK2, ZNF76, RNF40, KMT2B, PKN1, HDAC7, HOXB7, GET4, PRR14, ACIN1, ZNF628, REXO1, PELP1, RGS19,
NUP62, CORO7, HDAC10, TAMALIN, PNPLA6, AKAP8L, C1orf226, CACFD1, CADM4, JUP, RAPGEF1, MDK, FGD5, CCDC97, RNPEPL1, DENND4B, CCDC85B, ARVCF, ANAPC2, IRF2BP1, TLE1, PTPN23, H1-10, QRICH1, GSDMD,
BBC3, FBLIM1, ZNF687, CNNM3, ZNF142, TEPSIN, SPSB3, ELMO3, SCARF1, MAPK12, EPHB4, PITPNA, HOXA11, ZFYVE19, MARCKSL1, LTB4R2, WRNIP1, SMARCB1, CDH5, SHISA5, DHRS13, FAAP100, SH2D3C, RBM10, HOXA9,
ZNF574, TMEM102, DCAF15, VWF, NOP53, ABCA3, MED24, CDK9, LRRC14, KHSRP, DNM2, ZNF775, VPS51, HOXB9, WDR24, RNF44, RAB11FIP3, PCGF2, MVB12A, ZC3H7B, DOCK6, ZBTB17, TAF1C, RHPN1, SEMA6B,
ARAP3, TMEM94, ZNF787, ZNF524, GORASP1, ZMYM3, BAHD1, WSCD1, RABEP2, CMTM3, IGF2BP1, TCEA2, RELA, TPGS1, PACS2, NHSL3, MED16, GTPBP6, TSNARE1, CAPN15, RPS2, APH1A, CIC, RITA1, SMARCA4,
PRR12, SLC37A4, SPINDOC, ADAM15, ZBTB49, GTF2H4, LRCH4, SMARCD1, C1QTNF5, TIGD5, TM7SF2, RBM38, PEX10, CACTIN, PRDM11, PRRC2B, NXN, SLC26A11, PLXND1, ARHGAP27, TAB1, FLII, SAMD10, ZSCAN16, DHX34,
BRF1, ELF4, PHF8, SART1, MED12, ARHGAP39, RAPGEFL1, PLAGL2, TDRD10, NFRKB, SGSM2, DTNB, ZNF581, VPS37B, C1orf115, UBE2J2, INKA1, SH3TC1, ZFTRAF1, AP3D1, CLDN15, HSD17B14, INTS1, GTPBP1, SPNS2
